Set: PMC7885587 F6
Species: Homo sapiens
Database: Enrichr library PFOCR Pathways 2023
Study: PMC7885587
Set type: genes read from a pathway figure of a published paper
Resource: https://pfocr.wikipathways.org/

Genes (30):
- AKR1C1 (aldo-keto reductase family 1 member C1)
- AKR1C21
- EGF (epidermal growth factor)
- EGFR (epidermal growth factor receptor)
- ERBB2 (erb-b2 receptor tyrosine kinase 2)
- ESR1 (estrogen receptor 1)
- ESR2 (estrogen receptor 2)
- ID4 (inhibitor of DNA binding 4)
- IGF1 (insulin like growth factor 1)
- IGF1R (insulin like growth factor 1 receptor)
- LIMK1 (LIM domain kinase 1)
- MAP2K3 (mitogen-activated protein kinase kinase 3)
- MAP3K7 (mitogen-activated protein kinase kinase kinase 7)
- MAPK12 (mitogen-activated protein kinase 12)
- MAPK14 (mitogen-activated protein kinase 14)
- MTOR (mechanistic target of rapamycin kinase)
- MYC (MYC proto-oncogene, bHLH transcription factor)
- NCOA1 (nuclear receptor coactivator 1)
- PDZK1 (PDZ domain containing 1)
- PGR (progesterone receptor)
- PLAUR (plasminogen activator, urokinase receptor)
- PLP2 (proteolipid protein 2)
- RHEB (Ras homolog, mTORC1 binding)
- SMAD1 (SMAD family member 1)
- SRC (SRC proto-oncogene, non-receptor tyrosine kinase)
- TGFB1 (transforming growth factor beta 1)
- TGFBR2 (transforming growth factor beta receptor 2)
- VEGFA (vascular endothelial growth factor A)
- WNT1 (Wnt family member 1)
- WNT4 (Wnt family member 4)
